# Intestinal cell, Intestinal crypt

Organism: Mus musculus
Source: CellMarker 2.0
Tissue: Intestinal crypt
Condition: normal

Marker genes (1):
- Cdx2 (caudal type homeobox 2): experiment (PMID 35395175)

Papers: Acquisition of NOTCH dependence is a hallmark of human intestinal stem cell maturation. Stem cell reports 2022 (PMID 35395175)
